Gene list: liver cancer cell
Species: Homo sapiens
Database: Harmonizome dataset TISSUES Curated Tissue Protein Expression Evidence Scores
Description: Malignant (cancer) cells are found in the tissues of the liver. (BRENDA Tissue and Enzyme Source Ontology, BTO_0000594)
Set type: tissue
Association: protein-tissue associations by integrating evidence from manual literature curation
Measurement: association by literature curation

Genes (277):
SEC11C, PARD3, ABI1, ZNF322, SYBU, MAPK3, ATP13A1, SLC25A29, EIF3M, HMGA2, CBX1, CACYBP, IFT46, ADPRS, ECI2, RPL7, CHP2, ACACA, RNF128, EHD4, DGAT2, MAGEC2, MET, ACTBL2, PXYLP1,
EPAS1, DDX31, ZBTB14, RC3H2, APOF, FBXO11, CRTC3, CCT3, LIMK2, MAD2L1, PPAT, UTP6, IGHMBP2, RETSAT, NR1I2, MFSD2A, MIOS, ANAPC5, PPP1R18, TOMM6, HDDC2, URI1, VPS54, ETNK2, DNM1L,
MVK, NPAS1, FERMT1, HDAC10, PTBP1, DGKD, SESN2, LRRC47, MAD2L1P1, TBC1D8B, SERPINF1, TMEM176A, WDR77, CWC22, ZFR, ZNF211, YKT6, BRAF, LMBR1, LGALS1, KYNU, DHRS2, WDR82, PHF20, NIN,
WBP1L, ATIC, MKS1, HCFC1, CAV2, KARS1, CYFIP1, CORO7, CPSF3, PRPSAP1, SMYD2, SMIM7, CEP85, AKR1B10, RPL28, MRTFA, MAP3K8, MAP1LC3B, LGTN, SLC38A5, PCSK6, RTCB, ATF5, DCAF12, ADHFE1,
HBP1, ISCA1, FASTKD4, CCAR1, ERMP1, SIRT5, ALKBH5, RBM15, DTL, ZDHHC7, SUGT1, ADI1, CEP290, HDGF, CPN2, LMF1, PSMD3, INO80D, PYROXD1, TFAM, HAVCR2, CASZ1, KLF11, GABPB1, NOC3L,
TUFT1, GGT1, ZNF397, DTD1, NOL9, GCC1, ABCB6, RABEP2, DPP8, RSBN1, QARS, SLC22A9, ACSL5, GBA1, TESK1, MRPL50, TEX10, PRTFDC1, NSUN5, SMOX, PUDP, SERPINB3, ABHD6, RHNO1, PSD3,
HEATR6, HSD17B13, TASP1, USP47, ZNF513, ISYNA1, RFC1, TPR, SLA2, SLC38A4, TP73, MTDH, RNF19A, G2E3, SLC23A1, AZI2, TFDP3, VIM, USP48, RPS12, CALML5, ARHGEF28, ESRP2, SORBS2, GTF3C3,
TMEM139, PSMC4, ZNF574, ASNSD1, AMDHD1, MB21D2, TPTE, MSL3, YWHAG, GPR35, CCDC47, MED15, RBBP6, MTMR10, KPNA2, DCAF11, NR5A2, CTAG2, OGT, FOCAD, ZNF396, MRPS22, TPX2, SINHCAF, ZNF621,
C9orf78, SLC38A2, ESYT1, GCKR, KPNA1, RIOK2, ABLIM3, DNAJA3, H2BC17, HIF1A, PON3, CRLS1, RNF43, ABCA5, MYO5C, TSR1, CCT7, PPP2CB, SRP14, SRSF11, RYR3, ZFHX3, LIMA1, EIF3A, NTRK1,
ZW10, EIF2B3, SEC11A, NOB1, AP5M1, ARMC10, NUGGC, BFAR, FNBP1L, ENGASE, RNF8, KRABD4, ATP9A, COP1, HAX1, ZNF407, P3H4, SLC66A1, DHX33, HLF, ACSS3, SUPT16H, CHD7, PCIF1, DGCR8,
ZC4H2, ZNHIT6, KLHL21, KLHDC2, IFI27L2, CADPS2, MAPK7, YWHAQ, MAPK14, CAD, FGF2, SART3, CLTC, UBR4, VARS1, PRMT5, PSMC5, FBXO45, INTS3, SCAP, ELMOD3, SRD5A2, LONRF1, CCDC40, NRF1,
ACBD4, GZF1
